Organism: Homo sapiens
Source: Enrichr library Rare Diseases GeneRIF Gene Lists
Set type: genes associated with a disease
Resource: https://www.ncbi.nlm.nih.gov/gene/about-generif

Genes (39):
ALDH18A1, ATP2B4, BRAF, CANT1, CEP57, CHCHD10, CHST14, COL1A1, COL3A1, COL5A1, COL6A1, COL6A2, COL6A3, COMP, ELN, EXOC6B, FAT4, FKBP14, HOXB9, HSPG2, ILK, KIF22, LAMA5, LIG4, MEGF10,
NIN, PEPD, PIEZO2, PLOD1, PRDM5, PRKDC, PYCR1, SNAI1, TNXB, XRCC4, XRCC5, XRCC6, XYLT1, ZNF469

Gene list: Joint laxity familial
